GO term: negative regulation of endoplasmic reticulum stress-induced intrinsic apoptotic signaling pathway
Species: Rattus norvegicus
Database: Gene Ontology annotations
Description: Any process that stops, prevents or reduces the frequency, rate or extent of an endoplasmic reticulum stress-induced intrinsic apoptotic signaling pathway.
Identifier: GO:1902236
Synonyms: down regulation of apoptosis in response to ER stress; down regulation of apoptosis triggered by ER stress; down regulation of endoplasmic reticulum stress-induced apoptosis; down regulation of ER stress-induced apoptosis; down regulation of intrinsic apoptotic signaling pathway in response to endoplasmic reticulum stress; down regulation of intrinsic apoptotic signaling pathway induced by endoplasmic reticulum stress
Parent terms: is a regulation of endoplasmic reticulum stress-induced intrinsic apoptotic signaling pathway; is a negative regulation of response to endoplasmic reticulum stress; is a negative regulation of intrinsic apoptotic signaling pathway
Regulates: negatively regulates intrinsic apoptotic signaling pathway in response to endoplasmic reticulum stress
Child terms with annotated genes: negative regulation of endoplasmic reticulum stress-induced neuron intrinsic apoptotic signaling pathway (2)
Aspect: biological process
Evidence codes: IBA biological aspect of ancestor; IEA electronic annotation; IMP mutant phenotype; ISO sequence orthology; ISS sequence or structural similarity; NAS non-traceable author statement

Genes annotated directly (12):
- Bcl2l1 (Bcl2-like 1): involved in, ISS; ISO
- Creb3l1 (cAMP responsive element binding protein 3-like 1): involved in, IMP PMID:15665855; ISO
- Grina (glutamate ionotropic receptor NMDA type subunit associated protein 1): acts upstream of or within, ISO
- Herpud1 (homocysteine inducible ER protein with ubiquitin like domain 1): involved in, IBA; IEA; ISO
- Ngf (nerve growth factor): involved in, NAS PMID:21266243
- Opa1 (OPA1, mitochondrial dynamin like GTPase): involved in, ISS; ISO
- Pdx1 (pancreatic and duodenal homeobox 1): acts upstream of or within, ISO
- Prkn (parkin RBR E3 ubiquitin protein ligase): involved in, ISS; IEA; ISO
- Syvn1 (synoviolin 1): acts upstream of or within, ISO | involved in, IEA; ISO
- Tmbim6 (transmembrane BAX inhibitor motif containing 6): acts upstream of or within, ISO | involved in, ISO
- Txndc12 (thioredoxin domain containing 12): acts upstream of or within, ISO
- Xbp1 (X-box binding protein 1): involved in, IMP PMID:20625543; ISO

Genes annotated directly: involved in, IEA; ISO (4):
- Creb3 (cAMP responsive element binding protein 3)
- Lrrk2 (leucine-rich repeat kinase 2)
- Ptpn1 (protein tyrosine phosphatase, non-receptor type 1)
- Wfs1 (wolframin ER transmembrane glycoprotein)

Genes annotated directly: involved in, ISO (5):
Hspa1a, Hspa1b, Ikbkg, Park7, Selenos

Further genes annotated to more specific terms (1):
- Hyou1 (hypoxia up-regulated 1)
